# Brain SNB-75 BTO:0004222 P001561

Organism: Homo sapiens
Source: Enrichr library ProteomicsDB 2020
Set type: proteins with high abundance in a cell line or tissue by mass spectrometry
Resource: https://www.proteomicsdb.org/

Genes (331):
A2M, ACAT2, ACOT2, ACP6, ACTB, ACTG1, ACTN1, ACTN4, ACTR3, ADAT1, AHDC1, AHNAK, ALCAM, ALDH1L1, ALDH1L2, ALDH3A2, ALG9, ANXA1, ANXA2, ANXA6, APMAP, ARB2A, ARHGAP39, ASPDH, ASPH,
ATL3, ATP10D, ATP6AP2, BARD1, BCOR, BPNT2, C5, CA8, CADM1, CADM4, CALD1, CALR, CALU, CANX, CAPS, CAPZA1, CAPZA2, CASZ1, CBFA2T2, CBLB, CBR1, CBR3, CCDC102A, CD44, CD99L2,
CDH2, CEACAM1, CERCAM, CGREF1, CHST12, CKAP4, CKB, CNN1, CNN2, CNN3, CNP, CNPY4, COL12A1, COL14A1, COL18A1, COL1A1, COL1A2, COL4A1, COL4A2, COL5A1, COL5A2, COL6A1, COL6A2, COL7A1, COLGALT1,
COPZ2, CRELD1, CRTAP, CRYAB, CSPG4, CSPP1, CTNNA1, CTNNA2, CTNNAL1, CYB5R3, CYP4F22, DDOST, DERL2, DHCR24, DPYSL2, DYNC1I1, ECE1, EFEMP1, ELOVL5, ENAH, ENG, ENO1, EPB41L2, EPC1, EPHX1,
EPS8, ERO1A, ERP44, EVI5, EXT2, FAAP100, FABP7, FBN1, FBXO11, FCER1G, FERMT2, FKBP10, FKBP7, FKBP9, FLNA, FLRT3, FMNL2, FNDC3B, FNTB, GALNT2, GALNT5, GANAB, GAPDH, GAS7, GCLM,
GDI1, GNAI2, GNB1, GNB2, GOLIM4, GOLT1B, GPC1, GPR180, GRHPR, GSN, GTF2IRD1, H6PD, HEATR5A, HIBADH, HM13, HSD17B12, HSP90B1, HSPA12A, HYOU1, IGFBP2, IGFBP3, IGFBP7, IRAG1, ITGA3, ITGA5,
ITGA6, ITGAV, ITGB1, ITGB5, ITGB8, KANK2, KCTD9, KDELR3, KDM6A, KIF5B, KRTCAP2, L1CAM, LAMA4, LAMB1, LAMB2, LAMC1, LAMP1, LAMP2, LARP6, LATS1, LDHA, LMAN2, LMAN2L, LMF2, LMTK2,
LOXL3, LPP, LRRC59, LSS, LYST, MAN1B1, MANSC1, MAP1B, MARCKS, MCAM, MELTF, MOSPD2, MPV17, MRC2, MXRA7, MYH9, MYOF, NACC2, NAPA, NARF, NCAM1, NDEL1, NQO1, NRP1, NSDHL,
NT5DC2, OSBP, P3H1, P3H2, P3H3, P3H4, P4HA1, P4HA2, P4HB, PALLD, PCNA, PCNX3, PCYOX1, PCYOX1L, PDE1C, PDIA3, PDIA4, PDIA6, PDLIM3, PGD, PGM1, PGM5, PHF12, PHF21A, PICALM,
PIP4K2C, PLCD1, PLOD1, PLOD2, PLOD3, PLXNA2, PLXND1, POFUT1, POFUT2, POLI, PON2, POSTN, PPIC, PPP1R21, PPT1, PREP, PRKCSH, PRKD1, PROX1, PTGIS, PTGR1, PTPRS, PXDN, PYGB, PYGM,
RAB40C, RCN2, RCN3, RDX, RER1, REST, RGL2, RLF, RPN1, RPN2, RRBP1, RTN4, S100B, SEC13, SEC14L2, SEC23A, SEL1L, SELENOI, SEMA4C, SENP6, SEPTIN2, SEPTIN8, SERPINB7, SERPINH1, SIK2,
SIRT2, SLC25A6, SLC30A6, SLC35B3, SLC44A1, SLC6A6, SLFN11, SMPD1, SND1, SNX14, SNX18, SNX4, SPARC, SREBF2, SS18L2, STARD13, SUMF2, SURF4, SYNC, TALDO1, TBX3, TCEAL3, THAP2, TIAM1, TKT,
TLN1, TLN2, TMX3, TNRC18, TNRC6C, TOR1A, TP53I11, TP53I3, TPCN1, TPM1, TPM2, TPM4, TPP1, TRAM2, TRERF1, TRIM16, TSPAN4, TTC21B, TTC31, TUBB3, TUBB8, TXNDC5, UGGT1, UGGT2, UGT8,
USP40, UTRN, VASN, VMP1, YEATS2, ZBTB2
